# regulation of ion homeostasis

Organism: Homo sapiens
Source: Harmonizome dataset GO Biological Process Annotations 2015
Set type: biological process

Any process that modulates the frequency, rate or extent of ion homeostasis. (Gene Ontology, GO_2000021)

Genes (162):
PTK2B, P2RX4, SNCA, HRC, SLC30A8, DMD, KNG1, SLC30A2, AGTR2, IBTK, FKBP1B, GSTM2, BAX, MLLT11, CA2, GPD1L, UTS2, SLC30A3, SCN2B, EDNRA, AGTR1, PRKACA, NEDD4L, CAV3, FCRL5,
GCLC, ANK3, SCN5A, EDNRB, CXCL10, CHERP, PDE4D, SMAD7, SLC30A4, MCOLN1, PDPK1, MS4A2, BCL2, P2RX5, NPPB, BDKRB1, CACNA1G, CAV1, SCN1B, TRPC3, UMOD, SPX, TAC1, TRPC1, ATG5,
ANK2, GJA1, ATP1A2, TPCN2, CYBA, FGF12, COMT, TRDN, SCN3B, MYOC, TSPO, TGFB1, F2RL3, CA7, LRRK2, PLA2G1B, NPR1, SCN10A, CCL3, DRD1, FGF2, SRI, XCL1, P2RX2, CCR5,
P2RX3, CXCL9, AGT, BAK1, ABL1, RANGRF, UBASH3B, NOS1, CASQ2, DIAPH1, DRD3, TACR1, CEMIP, ITPR1, PPP2R3C, DRD2, CASQ1, HTR2C, EDN1, LCK, PTPN3, LYN, SRC, LACRT, GSTO1,
ERO1A, XCR1, GCLM, CXCL11, CORIN, WNK2, AVP, AKAP6, AP3D1, NOL3, RACK1, CCL21, OXT, F2R, DHRS7C, CACNA1C, PLCG1, CCR7, ALOX12, IL13, HTR2A, GPER1, PTPN6, CORO1A, NGF,
FKBP1A, CD19, UTS2R, CCK, RYR2, OGA, WNK3, GJA5, DDIT3, RYR1, AVPR1A, HCN4, CAMK2D, SLC8A1, NPSR1, PRKCE, SLC25A23, CLIC2, AVPR2, NPFF, ADCYAP1R1, EPO, ADORA1, PKD2, CCL19,
PLCG2, HTR2B, PML, PLN, P2RX7, F2, THY1, IFI6, CAPN3, FHL1, PTPRC, HSH2D

Link: http://amigo.geneontology.org/amigo/term/GO:2000021
